Paroxysmal ventricular tachycardia
Homo sapiens, DisGeNET, all sources

UMLS: C0030591
Class: Disease or Syndrome

Score 0.1 to 0.3 (24):
CACNA1C, CACNA2D1, CACNB2, CALM2, GNAI2, JUP, KCND3, KCNH2, KCNJ8, PKP2, SCN1B, SCN2B, SCN5A, SCN10A, SLMAP, KCNE3, HCN4, ABCC9, AKAP9, GPD1L, KCNE5, RANGRF, TRPM4, SCN3B
